# CAT tailing

Organism: Gallus gallus
Source: Gene Ontology annotations
Aspect: biological process
Evidence codes: IEA electronic annotation

The C-terminal elongation of 60S-anchored stalled nascent polypeptide chains with untemplated alanine and threonine tails (CAT tails). CAT tails participate in the recognition of stalled nascent chains by the ribosome quality control system.

Genes annotated directly (1):
- NEMF (nuclear export mediator factor): involved in, IEA

Identifier: GO:0140708
Parent terms: is a cytoplasmic translational elongation; part of rescue of stalled cytosolic ribosome; part of ribosome-associated ubiquitin-dependent protein catabolic process
